Cell type: Naive T(Th0) cell, Skin, Melanoma
Species: Homo sapiens
Database: CellMarker 2.0
Cell Ontology: CL:0000898
Papers: Immune checkpoint inhibitors increase T cell immunity during SARS-CoV-2 infection. Science advances 2021 (PMID 34407944)
Tissue: Skin
Condition: Melanoma

Marker genes (3):
- CCR7 (C-C motif chemokine receptor 7): experiment (PMID 34407944)
- CD45RA: experiment (PMID 34407944)
- CD27 (CD27 molecule): experiment (PMID 34407944)
